Relations of Homo sapiens HSPA14 in MSigDB transcription factor motif sets, through Pathway Commons

HSPA14 has its expression controlled by FOXN1; GATA1.